Organism: Homo sapiens
Source: Harmonizome dataset PFOCR Pathway Figure Associations 2024
Set type: pathway
Association: protein-pathway associations extracted from figures in published literature
Measurement: association by literature curation

Genes (9):
- EGF (epidermal growth factor)
- GRB2 (growth factor receptor bound protein 2)
- LPA (lipoprotein(a))
- RAC1 (Rac family small GTPase 1)
- SMAD2 (SMAD family member 2)
- SMAD3 (SMAD family member 3)
- SMAD4 (SMAD family member 4)
- SMAD7 (SMAD family member 7)
- TRAF6 (TNF receptor associated factor 6)

Gene list: PMC10657592__F1
Connective tissue growth factor: Role in trabecular meshwork remodeling and intraocular pressure lowering (Pathway Figure Optical Character Recognition, )
Study: PMC10657592
Link: https://pfocr.wikipathways.org/figures/PMC10657592__F1.html
